# chr19 804940 813653

Organism: Homo sapiens
Source: miEAA, miRBase Cluster precursor

microRNAs (2):
- hsa-mir-4745
- hsa-mir-3187
